Organism: Rattus norvegicus
Source: Gene Ontology annotations
Aspect: biological process
Evidence codes: IEA electronic annotation; ISO sequence orthology; ISS sequence or structural similarity

Genes annotated directly (2):
- Scn5a (sodium voltage-gated channel alpha subunit 5): involved in, ISS; ISO
- Scn10a (sodium voltage-gated channel alpha subunit 10): involved in, IEA; ISO

Further genes annotated to more specific terms (3):
- Trpm4 (transient receptor potential cation channel, subfamily M, member 4)
- Kcna5 (potassium voltage-gated channel subfamily A member 5)
- Cacna2d1 (calcium voltage-gated channel auxiliary subunit alpha2delta 1)

GO term: bundle of His cell action potential
An action potential that occurs in a bundle of His cell.
Identifier: GO:0086043
Synonyms: bundle of His cardiac muscle cell action potential
Parent terms: is a cardiac muscle cell action potential; part of bundle of His cell to Purkinje myocyte signaling
Child terms with annotated genes: membrane depolarization during bundle of His cell action potential (3); membrane repolarization during bundle of His cell action potential (1)
